Organism: Aspergillus nidulans FGSC A4
Source: Gene Ontology annotations
Aspect: biological process
Evidence codes: IEA electronic annotation

Genes annotated directly (1):
- cyaA: involved in, IEA

GO term: cyclic nucleotide biosynthetic process
The chemical reactions and pathways resulting in the formation of a cyclic nucleotide, a nucleotide in which the phosphate group is in diester linkage to two positions on the sugar residue.
Identifier: GO:0009190
Synonyms: cyclic nucleotide anabolism; cyclic nucleotide biosynthesis; cyclic nucleotide formation; cyclic nucleotide synthesis
Parent terms: is a nucleotide biosynthetic process; is a cyclic nucleotide metabolic process
Child terms with annotated genes: cAMP biosynthetic process (1)
